Organism: Homo sapiens
Source: Enrichr library Rummagene kinases
Set type: gene sets mined from supplementary tables of open-access papers
Resource: https://rummagene.com/

Genes (69):
TANGO6, GUCY2C, NR2C2, COL5A2, CD96, MICU2, PRPF40A, GTPBP4, SNTG2, HAUS6, GRIA4, PGRMC2, JAK1, SPOCK3, RAD54B, KALRN, SNCAIP, PPP2R2B, ASB2, AGBL2, UBR5, EIF5A2, ERCC8, STK3, HERC4,
FRMD5, TMEM45A, UBE3C, DNM3, STT3B, SMOC2, KTN1, KNL1, ZNF236, FCRL3, LZTFL1, XIRP2, EPS15, STK39, RBMS1, DEAF1, ZGRF1, SLC22A23, PSMD6, RTRAF, ZNF385B, PCCA, EPHA6, THAP2, TDRD5,
RASSF8, NRG1, FCRL5, DCLK1, ITPR2, FERMT1, VPS4B, AHRR, FBXO38, DSE, VIRMA, SYNCRIP, PLCE1, MAP7, IL33R, MAP3K5, MLKL, GFOD1, SERPINB7

Gene set: PMC7299312-pgen.1008601.s017.xlsx-Normal DM DE association-Unnamed 4 DMPK
Study: PMC7299312
